RPS3 (Homo sapiens): relations recorded in MSigDB transcription factor motif sets

RPS3 has its expression controlled by CREB1; ELF2; ELK1; ETS1; ETV4; SP1.